Organism: Homo sapiens
Source: HumanCyc, ConsensusPathDB

Genes (2):
AGXT, AGXT2

Pathway: glycine biosynthesis
